Olfactory_epithelium
Homo sapiens, Enrichr library Jensen TISSUES

Set type: genes or proteins expressed in a tissue or cell type
Resource: http://tissues.jensenlab.org/

Genes (32):
ADCY3, ALPP, ATF5, B3GNT2, BCS1L, BPIFA2, BPIFB2, BPIFB3, BPIFB4, CALB2, CNGA2, CNGA3, EBF1, GAP43, GCDH, GNRH1, GUCY2D, KIRREL2, LHX2, NEUROG1, ODR4, OR1D2, PDE1C, RIC8B, RTP2,
SLC22A16, THNSL2, TMTC1, TRPM5, UGT2A1, VN1R1, ZNF423
